GO term: regulation of glycogen metabolic process
Species: Drosophila melanogaster
Database: Gene Ontology annotations
Description: Any process that modulates the frequency, rate or extent of the chemical reactions and pathways involving glycogen.
Identifier: GO:0070873
Synonyms: regulation of glycogen metabolism
Parent terms: is a regulation of polysaccharide metabolic process; is a regulation of generation of precursor metabolites and energy
Regulates: regulates glycogen metabolic process
Child terms with annotated genes: regulation of glycogen biosynthetic process (10); regulation of glycogen catabolic process (16); negative regulation of glycogen metabolic process (4); positive regulation of glycogen metabolic process (13)
Aspect: biological process
Evidence codes: IMP mutant phenotype

Genes annotated directly (1):
- Gbs-70E (Glycogen binding subunit 70E): involved in, IMP PMID:24727027

Further genes annotated to more specific terms (20):
Actbeta, Akh, AkhR, Atg1, CG7328, CG7551, CG7766, CG8475, flw, Gbs-76A, Ilp2, Lztr1, Pask, PhKgamma, Pp1-13C, Pp1-87B, Pp1alpha-96A, put, Rack1, Smox
